Organism: Mus musculus
Source: miEAA, GO Annotations indirect mature

microRNAs (3):
mmu-miR-181a-5p, mmu-miR-24-3p, mmu-miR-149-5p

microRNA set: guanosine-5'-triphosphate,3'-diphosphate diphosphatase activity (GO:0008894)
